GO term: cellular response to peptide hormone stimulus
Species: Danio rerio
Database: Gene Ontology annotations
Description: Any process that results in a change in state or activity of a cell (in terms of movement, secretion, enzyme production, gene expression, etc.) as a result of a peptide hormone stimulus. A peptide hormone is any of a class of peptides that are secreted into the blood stream and have endocrine functions in living animals.
Identifier: GO:0071375
Synonyms: cellular response to polypeptide hormone stimulus
Parent terms: is a cellular response to hormone stimulus; is a response to peptide hormone; is a cellular response to nitrogen compound; is a cellular response to oxygen-containing compound
Child terms with annotated genes: cellular response to insulin stimulus (33); cellular response to corticotropin-releasing hormone stimulus (3); cellular response to glucagon stimulus (2); cellular response to growth hormone stimulus (4); cellular response to gonadotropin-releasing hormone (4); cellular response to angiotensin (3)
Aspect: biological process
Evidence codes: IBA biological aspect of ancestor

Genes annotated directly (1):
- cyp11a1.2 (cytochrome P450 family 11 subfamily A member 1, tandem duplicate 2): involved in, IBA

Further genes annotated to more specific terms (49):
igf1rb, gnrhr4, gsk3bb, gnrhr3, irs1, glp2r, slc39a14, jak3, stat3, prkci, jak1, nr4a3, tbc1d1, trarg1a, crhr2, dennd4c, pik3r3b, irs4b, slc2a12, irs4a, agtrap, lpin2, si:ch211-284e13.4, lpin1b, crhr1,
gcgra, gsk3ba, pik3r1, irs2b, tbc1d4, pik3r3a, agtr1b, gpr173, otop1, akt3b, tyk2, stxbp4, agtr1a, irs2a, grb10b, si:ch73-335l21.1, gnrhr1, pkmb, insig1, rab13, cpeb1b, insra, c2cd5, bcar3
